# RNA polymerase II preinitiation complex assembly

Organism: Caenorhabditis elegans
Source: Gene Ontology annotations
Aspect: biological process
Evidence codes: IBA biological aspect of ancestor; IEA electronic annotation; ISS sequence or structural similarity

The formation of a large multiprotein-DNA complex that self-assembles on gene promoter through the sequential recruitment of the general initiation factors that compose the preinitiation complex (PIC) (which may include TFIIA, TFIIB, TFIID, TFIIE, TFIIF, and TFIIH complexes). The PIC engages RNA polymerase II on its DNA template strand and sparks polymerization of the first few RNA nucleotides of the nascent transcript, of which 8 are base-paired with the DNA template within a DNA bubble. PIC assembly may result in a pause step, which marks the end of the PIC assembly and may be followed by promoter clearance (exact synonym: promoter escape). For RNA polymerase II PIC assembly is preceded by the formation of a nucleosome-free region that allows the transcription machinery to access the promoter DNA.

Genes annotated directly (4):
- taf-11.1 (Transcription initiation factor TFIID subunit 11): involved in, IEA; IBA
- taf-11.2 (Transcription initiation factor TFIID subunit 11): involved in, IEA; IBA
- taf-11.3 (Transcription initiation factor TFIID subunit 11): involved in, IEA; IBA
- taf-7.1 (TAFII55 protein conserved region domain-containing protein): involved in, IBA; ISS PMID:11566890

Genes annotated directly: involved in, IBA (10):
B0336.13, dro-1, gtf-2A2, taf-1, taf-12, taf-6.1, taf-6.2, taf-7.2, taf-9, ttb-1

Identifier: GO:0051123
Synonyms: RNA polymerase II transcription PIC biosynthesis; RNA polymerase II transcription PIC formation; RNA polymerase II transcriptional preinitiation complex assembly; RNA polymerase II transcriptional preinitiation complex formation
Parent terms: is a transcription preinitiation complex assembly; part of transcription initiation at RNA polymerase II promoter
